Organism: Bos taurus
Source: Gene Ontology annotations
Aspect: biological process
Evidence codes: ISS sequence or structural similarity

Genes annotated directly (1):
- ATG4B (autophagy related 4B cysteine peptidase): involved in, ISS

GO term: otolith mineralization completed early in development
The formation of otoliths during embryogenesis with completion in early postembryonic development. Formation occurs by precipitation of specific crystal forms of calcium carbonate around an organic core of extracellular matrix proteins. Otoconia (otoliths) are small (~10 micron) dense extracellular particles present in the otolith end organs of the vertebrate inner ear.
Identifier: GO:0031173
Synonyms: otoconia mineralization; otoconium mineralization
Parent terms: is a otolith mineralization
